Organism: Mus musculus
Source: miEAA, miRTarBase mature

microRNAs (8):
- mmu-miR-331-3p
- mmu-miR-10b-5p
- mmu-miR-665-3p
- mmu-miR-10a-5p
- mmu-miR-706
- mmu-miR-3072-3p
- mmu-miR-3073a-5p
- mmu-miR-339-5p

microRNA set: Lats1
